Organism: Homo sapiens
Source: miEAA, NPInter precursor

microRNAs (1):
hsa-mir-411

microRNA set: NONHSAG039865
